Organism: Mus musculus
Source: Rat Genome Database disease ontology annotations
Evidence codes: IDA direct assay; IEP expression pattern; IMP mutant phenotype; ISO sequence orthology

Genes annotated directly (39):
- Bche (butyrylcholinesterase): severity, IMP PMID:21540357
- Bdnf (brain derived neurotrophic factor): IEP PMID:31280332
- Bmal1 (basic helix-loop-helix ARNT like 1): IEP PMID:15994025
- Cartpt (CART prepropeptide): ISO PMID:15009677
- Ccl5 (C-C motif chemokine ligand 5): severity, ISO PMID:21806491
- Cd40lg (CD40 ligand): severity, ISO PMID:21806491
- Chrna5 (cholinergic receptor, nicotinic, alpha polypeptide 5): onset, ISO PMID:32841724
- Chrna6 (cholinergic receptor, nicotinic, alpha polypeptide 6): susceptibility, ISO PMID:24675634
- Chrnb4 (cholinergic receptor, nicotinic, beta polypeptide 4): onset, ISO PMID:32841724
- Clock (clock circadian regulator): IEP PMID:15994025
- Cnr2 (cannabinoid receptor 2): treatment, ISO PMID:31437433
- Creb1 (cAMP responsive element binding protein 1): IDA PMID:24205196; ISO PMID:18001273
- Crhbp (corticotropin releasing hormone binding protein): ameliorates, ISO PMID:30844877
- Cry1 (cryptochrome circadian regulator 1): IEP
- Fgf2 (fibroblast growth factor 2): ISO PMID:27114539
- Fkbp5 (FK506 binding protein 5): sexual dimorphism, ISO PMID:31029877
- Fos (Fos proto-oncogene, AP-1 transcription factor subunit): treatment, IEP PMID:28366798
- Fosb (Fos B proto-oncogene, AP-1 transcription factor subunit): IMP PMID:9294222; ISO PMID:17572394
- Gria1 (glutamate receptor, ionotropic, AMPA1 (alpha 1)): IEP PMID:22197517; ISO PMID:11801363 | sexual dimorphism, IEP PMID:33497752
- Hcrt (hypocretin): treatment, IMP PMID:29454841
- Homer2 (homer scaffolding protein 2): ISO PMID:29234834
- Htr1a (5-hydroxytryptamine (serotonin) receptor 1A): ISO PMID:9723786 | treatment, ISO PMID:31437433
- Htr2a (5-hydroxytryptamine (serotonin) receptor 2A): ISO PMID:11259563; ISO PMID:27733540 | treatment, ISO PMID:20814782
- Htr2c (5-hydroxytryptamine (serotonin) receptor 2C): treatment, ISO PMID:20814782
- Mapk1 (mitogen-activated protein kinase 1): ISO PMID:25522720
- Mapk3 (mitogen-activated protein kinase 3): ISO PMID:25522720
- Mb (myoglobin): ISO PMID:8989474
- Npas2 (neuronal PAS domain protein 2): IEP
- Npy1r (neuropeptide Y receptor Y1): susceptibility, ISO PMID:33242852
- Nr3c1 (nuclear receptor subfamily 3, group C, member 1): ISO PMID:29761890 | treatment, ISO PMID:12805318; ISO PMID:9765324
- Ntrk2 (neurotrophic tyrosine kinase, receptor, type 2): IEP PMID:31280332 | treatment, IMP PMID:27576164
- Oprl1 (opioid receptor-like 1): ISO PMID:23219985
- Pdyn (prodynorphin): ISO PMID:12523490; ISO PMID:7694032
- Per1 (period circadian clock 1): IEP PMID:15994025
- Per2 (period circadian clock 2): IEP PMID:15994025
- Pnoc (prepronociceptin): ISO PMID:23219985
- Prl (prolactin): treatment, ISO PMID:17391744
- Tlr2 (toll-like receptor 2): IEP PMID:26860188
- Trpv1 (transient receptor potential cation channel, subfamily V, member 1): treatment, ISO PMID:31437433

Disease: cocaine abuse
A substance abuse that involves the recurring use of cocaine despite negative consequences.
Identifier: DOID:809
Synonyms: cocaine use disorder
Parent terms: is a substance abuse; is a Cocaine-Related Disorders
